PMC7991784 F1
Homo sapiens, Enrichr library PFOCR Pathways 2023

Study: PMC7991784
Set type: genes read from a pathway figure of a published paper
Resource: https://pfocr.wikipathways.org/

Genes (14):
- ACSL1 (acyl-CoA synthetase long chain family member 1)
- APOA1 (apolipoprotein A1)
- APOA5 (apolipoprotein A5)
- APOC3 (apolipoprotein C3)
- APOE (apolipoprotein E)
- CYP7A1 (cytochrome P450 family 7 subfamily A member 1)
- FAS (Fas cell surface death receptor)
- HMGCR (3-hydroxy-3-methylglutaryl-CoA reductase)
- LDLR (low density lipoprotein receptor)
- PPARA (peroxisome proliferator activated receptor alpha)
- SCD (stearoyl-CoA desaturase)
- SMS (spermine synthase)
- SMS-PS
- TG (thyroglobulin)
